C-4 methylsterol oxidase activity
Canis lupus familiaris, Gene Ontology annotations

Catalysis of the reaction: 4,4-dimethyl-5alpha-cholest-7-en-3beta-ol + 6 Fe(II)-[cytochrome b5] + 5 H+ + 3 O2 = 4alpha-carboxy-4beta-methyl-5alpha-cholest-7-ene-3beta-ol + 6 Fe(III)-[cytochrome b5] + 4 H2O.

Identifier: GO:0000254
Synonyms: 4-methylsterol oxidase activity
Parent terms: is a oxidoreductase activity, acting on paired donors, with incorporation or reduction of molecular oxygen, another compound as one donor, and incorporation of one atom of oxygen
Aspect: molecular function
Evidence codes: IBA biological aspect of ancestor

Genes annotated directly: enables, IBA (4):
LOC102153215, LOC102154725, A0A8I3Q042, A0A8I3PBT3
